GO term: tRNA (cytidine-N5)-methyltransferase activity
Species: Bos taurus
Database: Gene Ontology annotations
Description: Catalysis of the reaction: a cytidine in tRNA + S-adenosyl-L-methionine = a 5-methylcytidine in tRNA + S-adenosyl-L-homocysteine + H+. This modification can occur on several residues, including cytidine(34), cytidine(40), cytidine(48), and cytidine(49).
Identifier: GO:0016428
Synonyms: tRNA (cytidine-5-)-methyltransferase activity; tRNA (cytosine-5-)-methyltransferase activity
Parent terms: is a tRNA (cytidine) methyltransferase activity
Aspect: molecular function
Evidence codes: IBA biological aspect of ancestor; IEA electronic annotation; ISS sequence or structural similarity

Genes annotated directly (3):
- NSUN2 (NOP2/Sun RNA methyltransferase 2): enables, IEA
- NSUN3 (NOP2/Sun RNA methyltransferase 3): enables, ISS; IBA; IEA
- TRDMT1 (tRNA aspartic acid methyltransferase 1): enables, ISS; IBA; IEA
